# alcoholic pancreatitis

Organism: Xenopus laevis
Source: Alliance of Genome Resources disease annotations
Evidence codes: IEA electronic annotation

Acute or chronic INFLAMMATION of the PANCREAS due to excessive ALCOHOL DRINKING. Alcoholic pancreatitis usually presents as an acute episode but it is a chronic progressive disease in alcoholics.

Associated genes (7):
- ca2.L (carbonic anhydrase 2 L homeolog): implicated via orthology, IEA based on CA2 (Hsa)
- ca2.S (carbonic anhydrase 2 S homeolog): implicated via orthology, IEA based on CA2 (Hsa)
- cck.L (cholecystokinin L homeolog): marker via orthology, IEA based on CCK (Hsa)
- cck.S (cholecystokinin S homeolog): marker via orthology, IEA based on CCK (Hsa)
- cftr.L (cystic fibrosis transmembrane conductance regulator L homeolog): implicated via orthology, IEA based on CFTR (Hsa)
- cftr.S (cystic fibrosis transmembrane conductance regulator S homeolog): implicated via orthology, IEA based on CFTR (Hsa)
- vwf.L (von Willebrand factor L homeolog): marker via orthology, IEA based on VWF (Hsa)

Identifier: DOID:4988
Parent terms: is a pancreatitis; is a Alcohol-Related Disorders
